Compounds and their targets, Probes & Drugs
Organism: Homo sapiens

PD242849: KCNH2 (biochemical pActivity 8.07; cellular pActivity 5.08); MCHR1 (cellular pActivity 7.2)
L-691121: KCNH2 (biochemical pActivity 8.1); ADRA1A (biochemical pActivity 5.82)
AZD1305: KCNH2 (blocker; drug target)
AZD7009: KCNH2 (blocker; drug target)
parsaclisib: KCNH2 (cellular pActivity 4.12); PIK3CD (inhibitor; biochemical pActivity 8.7; cellular pActivity 8.96; drug target)
MK-8153: KCNH2 (cellular pActivity 4.47); KCNJ1 (inhibitor; biochemical pActivity 8.3; cellular pActivity 8.15)
PMID19433355C11s: KCNH2 (cellular pActivity 4.51); GRM1 (allosteric modulator; biochemical pActivity 8.68; cellular pActivity 8.17)
PD191812: KCNH2 (cellular pActivity 4.51); QRFPR (cellular pActivity 6.58)
PD084418: KCNH2 (cellular pActivity 4.52); HDAC1 (cellular pActivity 8.0)
PD081267: KCNH2 (cellular pActivity 4.53); HDAC1 (cellular pActivity 7.96)
PD085242: KCNH2 (cellular pActivity 4.55); HDAC1 (cellular pActivity 8.09)
PD081871: KCNH2 (cellular pActivity 4.56); HDAC1 (cellular pActivity 8.26)
PD192214: KCNH2 (cellular pActivity 4.6); TRPC6 (cellular pActivity 7.48)
CHEMBL3612810: KCNH2 (cellular pActivity 4.62); KCNJ1 (biochemical pActivity 7.85; cellular pActivity 7.54)
PD190220: KCNH2 (cellular pActivity 4.62); SCN9A (biochemical pActivity 6.5; cellular pActivity 6.5)
PD128481: KCNH2 (cellular pActivity 4.64); ENPP2 (biochemical pActivity 8.01; cellular pActivity 8.1)
Heteroaromatic ring derivative 2: KCNH2 (cellular pActivity 4.68); ENPP2 (biochemical pActivity 8.6; cellular pActivity 8.7)
MK-0731: KCNH2 (cellular pActivity 4.69); KIF11 (inhibitor)
HZ-1157: KCNH2 (cellular pActivity 4.7)
bitopertin: KCNH2 (cellular pActivity 4.7); SLC6A9 (cellular pActivity 7.4)
PD134647: KCNH2 (cellular pActivity 4.71); CHEK1 (biochemical pActivity 8.28; cellular pActivity 7.58)
PD083318: KCNH2 (cellular pActivity 4.71); HDAC1 (cellular pActivity 7.8)
PD084335: KCNH2 (cellular pActivity 4.71); HDAC1 (cellular pActivity 8.52)
PD061818: KCNH2 (cellular pActivity 4.72)
PD081217: KCNH2 (cellular pActivity 4.72); HDAC1 (cellular pActivity 7.44)
PD214305: KCNH2 (cellular pActivity 4.74); GPR183 (cellular pActivity 7.41)
HY-078020: KCNH2 (cellular pActivity 4.75); HRH1 (cellular pActivity 7.62)
PD192225: KCNH2 (cellular pActivity 4.77); TRPC6 (cellular pActivity 8.1)
PD084129: KCNH2 (cellular pActivity 4.78); HDAC1 (cellular pActivity 7.64)
PD081412: KCNH2 (cellular pActivity 4.83); HDAC1 (cellular pActivity 7.39)
PD083420: KCNH2 (cellular pActivity 4.84); HDAC1 (cellular pActivity 8.15)
PD134643: KCNH2 (cellular pActivity 4.85); CHEK1 (biochemical pActivity 7.92; cellular pActivity 7.62)
IHMT-PI3Kδ-372: KCNH2 (cellular pActivity 4.86); PIK3CD (biochemical pActivity 7.85; cellular pActivity 7.17)
PD082855: KCNH2 (cellular pActivity 4.87); HDAC1 (cellular pActivity 8.52)
PD083556: KCNH2 (cellular pActivity 4.87); HDAC1 (cellular pActivity 8.55)
CHEMBL3314362: KCNH2 (cellular pActivity 4.89); QRFPR (cellular pActivity 7.34)
PD085258: KCNH2 (cellular pActivity 4.9); HDAC1 (cellular pActivity 7.68)
PD187024: KCNH2 (cellular pActivity 4.9); SLC6A4 (cellular pActivity 7.55)
PF-232798: KCNH2 (cellular pActivity 4.92); CCR5 (inhibitor, antagonist; drug target)
PD089585: KCNH2 (cellular pActivity 4.96); HRH1 (cellular pActivity 6.69)
